microRNA set: polyol transmembrane transport (GO:0015791)
Species: Homo sapiens
Database: miEAA, GO Annotations indirect mature

microRNAs (68):
- hsa-miR-106a-5p
- hsa-miR-106b-5p
- hsa-miR-1252-5p
- hsa-miR-128-3p
- hsa-miR-1297
- hsa-miR-130b-3p
- hsa-miR-17-5p
- hsa-miR-183-5p
- hsa-miR-20a-5p
- hsa-miR-20b-5p
- hsa-miR-21-5p
- hsa-miR-26a-5p
- hsa-miR-26b-5p
- hsa-miR-3148
- hsa-miR-335-5p
- hsa-miR-3609
- hsa-miR-3611
- hsa-miR-3908
- hsa-miR-3942-5p
- hsa-miR-4311
- hsa-miR-4465
- hsa-miR-4496
- hsa-miR-4703-5p
- hsa-miR-4766-3p
- hsa-miR-4796-3p
- hsa-miR-519a-3p
- hsa-miR-519b-3p
- hsa-miR-519c-3p
- hsa-miR-519d-3p
- hsa-miR-526b-3p
- hsa-miR-548a-5p
- hsa-miR-548ab
- hsa-miR-548ad-5p
- hsa-miR-548ae-5p
- hsa-miR-548ag
- hsa-miR-548ah-5p
- hsa-miR-548ai
- hsa-miR-548ak
- hsa-miR-548am-5p
- hsa-miR-548ap-5p
- hsa-miR-548aq-5p
- hsa-miR-548ar-5p
- hsa-miR-548as-5p
- hsa-miR-548au-5p
- hsa-miR-548ay-5p
- hsa-miR-548b-5p
- hsa-miR-548ba
- hsa-miR-548bb-5p
- hsa-miR-548c-5p
- hsa-miR-548d-5p
- hsa-miR-548h-5p
- hsa-miR-548i
- hsa-miR-548j-5p
- hsa-miR-548m
- hsa-miR-548n
- hsa-miR-548o-5p
- hsa-miR-548w
- hsa-miR-548y
- hsa-miR-559
- hsa-miR-5697
- hsa-miR-570-5p
- hsa-miR-6715a-3p
- hsa-miR-6715b-3p
- hsa-miR-6739-5p
- hsa-miR-7-5p
- hsa-miR-8066
- hsa-miR-877-3p
- hsa-miR-93-5p
